# regulation of endothelial cell differentiation

Organism: Homo sapiens
Source: Harmonizome dataset GO Biological Process Annotations 2025
Set type: biological process
Association: gene-biological process associations from curated gene annotations
Measurement: association by literature curation

Any process that modulates the frequency, rate or extent of endothelial cell differentiation. (Gene Ontology, GO_0045601)

Genes (9):
- APOLD1 (apolipoprotein L domain containing 1)
- ATOH8 (atonal bHLH transcription factor 8)
- BTG1 (BTG anti-proliferation factor 1)
- CEACAM1 (CEA cell adhesion molecule 1)
- DSG2 (desmoglein 2)
- NOTCH4 (notch receptor 4)
- TMEM100 (transmembrane protein 100)
- VEZF1 (vascular endothelial zinc finger 1)
- ZEB1 (zinc finger E-box binding homeobox 1)

Link: http://amigo.geneontology.org/amigo/term/GO:0045601
